Organism: Homo sapiens
Source: Gene Ontology annotations
Aspect: biological process
Evidence codes: IEA electronic annotation; ISS sequence or structural similarity

Genes annotated directly (1):
- CIDEA (cell death inducing DFFA like effector a): involved in, IEA; ISS PMID:9564035

Further genes annotated to more specific terms (6):
- BAX (BCL2 associated X, apoptosis regulator)
- DFFA
- CASP3 (caspase 3)
- DFFB
- IL6 (interleukin 6)
- ENDOG (endonuclease G)

GO term: regulation of apoptotic DNA fragmentation
Any process that modulates the frequency, rate or extent of apoptotic DNA fragmentation.
Identifier: GO:1902510
Synonyms: regulation of DNA catabolic process during apoptosis; regulation of DNA catabolism during apoptosis; regulation of DNA fragmentation involved in apoptotic nuclear change; regulation of endonucleolytic DNA catabolic process involved in apoptosis
Parent terms: is a regulation of DNA catabolic process
Regulates: regulates apoptotic DNA fragmentation
Child terms with annotated genes: negative regulation of apoptotic DNA fragmentation (2); positive regulation of apoptotic DNA fragmentation (4)
